# mmu-miR-5135

Organism: Mus musculus
Source: Enrichr library TargetScan microRNA 2017
Set type: predicted targets of a microRNA
Resource: http://www.targetscan.org/

Genes (1229):
Entpd1, Dnajc30, Camk2a, Zfp385b, Nwd2, Pdpk1, Ankib1, Nell2, Agk, Rmdn2, Shisal1, Svil, Slc38a7, Sh3pxd2b, Cxcr2, Arhgdig, Serinc5, Tc2n, Zfp382, Lpar1, Gabrb2, Dst, Atp2b4, Gpbp1, Clmn,
Bloc1s6, Cd276, Plpp6, Cbx5, Fam169a, Rgs9bp, Cx3cl1, Atpaf1, Arb2a, Nr5a2, Rcbtb2, Sumo3, Ppip5k2, Rimklb, Edar, Suox, Kcnj6, Rab27b, Tigit, Mapk11, Pmp22, Otud7b, Irf6, Limd1, Zbtb41,
Ric8b, Eogt, Myorg, Itgav, Abhd15, Tstd2, Nkx2-1, Smc1a, Cnnm2, Fpgs, Cmtm4, Ntrk2, Rora, Myadml2, Rnf180, Egr1, Myl1, Agt, Acp3, Asf1a, Gnai2, Srd5a2, Gnl1, Syngr3, Nrg3,
Hnrnpdl, Fmn1, Irf2bp2, Rabgef1, Zfhx3, Jade1, Rbmxl2, KRTAP10-9, Syn3, Dzip1, Mrpl46, Arhgef37, Dcaf7, Enkur, BTN3A2, Scamp1, Csmd1, Cfp, Appbp2, Pde5a, Arf6, Fgf11, Il27, Phf6, Rgs7,
Celf1, Alpk3, Slc35f1, Lrig1, Txnip, Ehd3, C1qtnf3, TCL1B, Creg1, Lrrc3, Specc1l, C6ORF223, Shisa6, Septin11, Zmym2, Mab21l3, Rbms2, Gdap1, Itpkb, Ogfod1, Cog2, Sim1, Osgin1, Ralgapb, Fam120c,
Acad8, Tmem25, Zfp365, Slc17a5, Atp6v0a2, Vezf1, Peds1, Fcrla, Kctd10, Xxylt1, Jtb, Hycc2, Atxn1, Fhip2a, Mcf2l, Cnot4, Ntsr1, Sumo2, Prkaa2, Hoxb13, Zbtb43, Als2, Ptprc, Krt80, Elmod2,
Tsc22d3, C16ORF82, Map3k14, Plaat5, Agfg1, Tafa5, Taok1, Mlkl, Sgpl1, Fnip1, Ccnf, Bbx, Il9, Prkd3, Fbxl2, Pde1a, GABPAP, Ipo9, Tbc1d4, Sel1l2, Lhx1, Sik3, Ndst3, Unc119, Mgam,
Adamts15, Elavl1, St8sia1, Rpp25l, Vamp4, Sos1, Isoc1, Slc1a1, Tbl1x, Dlgap2, Epb41l4b, Gria1, Slc20a2, Arpin, Tnrc6b, Pnma2, Eif4ebp3, Rad52, Fmod, Ypel4, Plxna1, Nrsn1, Pla2g3, Padi2, A1cf,
Il21r, Trabd, Gpihbp1, Ppil6, Kif12, Fbxo40, Rictor, Zbtb24, CXORF40A, Samd13, Kcnk10, As3mt, Med12l, Nfkbia, Ak4, Krt5, Trir, Plagl2, Chac2, Dner, Wrnip1, Cds1, Frmd4a, Ldlrad4, Tm9sf3,
Hcfc2, Pml, ZNF747, Lin52, Tet1, Xylt1, Ust, Iqcj, Ndor1, Arih2, Krt81, Arsb, Rasl11b, Kcnip4, Gstm5, Dpp3, Tbx18, Nebl, Twf1, Prkab2, Plau, Klf1, Pfdn1, Ptp4a1, Krtap4-2,
Kat14, Atmin, Nfe2l1, Epha3, Pdk3, Prnp, Tbc1d24, Slc2a13, Psme3, Rbbp4, Pdcd2, Pcdhb3, Celf6, Pfn3, Dgcr2, Prtn3, Dclk1, Nr1d2, Mipol1, Ikzf4, Mef2c, B3gnt9, Morf4l2, Ubxn8, Zbtb46,
Psd3, Zhx1, Strn, Tmed10, Foxg1, Ankfy1, Nudcd3, Papss1, Rhoq, Errfi1, Septin10, Dlx3, Fto, Tmem185a, Trim25, Ier3ip1, Fbxo44, Cntn2, Nfkbiz, Lipg, Stk24, Cox8a, Synpo2, Faxc, Agpat5,
Ccnc, Tmpo, Glb1, Fndc9, Gpr88, Chic1, Pakap, Fbn1, Dgke, Tfcp2l1, Zfp385a, Plxna2, Zfp609, Tedc2, Dgkb, Mpped2, Khnyn, Mgat3, Lyrm9, Nfia, Cpne3, Ebf3, Mapre3, Ncbp2, Sirpa, Wbp11,
Ctif, Sec22a, Prlr, Bcl2l2, Hectd2, Abl2, Pou4f1, Cdhr1, Tyr, Top3a, Vgll3, Ppme1, Septin5, Rubcnl, Arhgef26, Mbtps2, Zfp518a, G3bp2, Tprg1, ARPC4-TTLL3, Bhlhb9, Nlgn1, Cep43, Rbm41, Tmem94,
Usp13, Stk25, Lysmd1, Adgrg1, KIAA1324L, C10ORF105, Sir2l1, Efna5, Adcy7, Klhdc7a, Xrra1, ZNF384, MT2A, Stxbp5, Sema5a, Popdc1, Igf2bp1, Cux1, Smco3, Bahd1, Farp1, Cisd3, Plekhb2, Hdac2, Srrm1,
Tom1l2, Plat, C5ORF51, Pnma5, Nkx3-1, Usp46, CES3, Enpp2, Wt1, Dact1, Fam216b, SI, Mtfr1l, Timm44, Tuft1, Kera, Mtf1, Abi2, Gatad2a, Kcns1, Frs2, Peg3, Dpm2, Reep3, Isx,
Mon2, Arhgef18, Kprp, Pogk, Plppr2, Napepld, Nek1, Srgap2, Arf3, Fut9, Lhfpl2, Plg, Phip, Zfp90, Pdyn, Stard9, Lpin2, Gimap4, Dvl3, Vstm4, Retreg1, Ints8, Pde6a, Eps15, Sft2d2,
Syt4, Cnot2, Tead1, Utrn, Lep, Tet2, Fam107b, Pom121, C5ORF63, Cep95, Larp1b, Mlst8, Prr29, Ptdss1, Mier1, Dhrs9, Rhou, Csnk2a2, Psapl1, Arhgap27, Kcnj11, Pde4d, Psma5, Nccrp1, Cyfip2,
Ankrd6, Nrsn2, Col1a2, Fhod3, Sh2d4a, Med22, Maskbp3, Gk5, Jak1, Zfp516, Trappc2, Ppp2r5b, Atoh8, Ncam1, Tgm4, C1ORF21, Apold1, Isg20l2, Cd244a, Gxylt1, Mras, Pafah1b2, Actr1a, Flt3, Fam114a2,
Fgd1, Tnp1, Sh3pxd2a, Rnf14, Krit1, Disc1, Mctp2, Dok5, Cep20, Rhbdd1, Tex15, Homer2, Tktl1, Ppm1h, Dhx15, Arl13b, Kcnc1, Mapk6, Trim47, Lrrc17, Slc12a3, Tet3, Yme1l1, Mafb, Purb,
Kmt2a, Col17a1, Slc37a1, Aco1, Ttc33, Trappc4, Arhgap36, Tpgs2, Zic4, Gpr179, Pan3, Adamts6, Arl13a, Dgkd, CTAGE1, Timp3, St8sia2, Mrtfb, Enoph1, Ski, Gabrp, Mbnl1, Vcpip1, Zfhx4, Sox9,
Wnk3, Btn2a2, Fzd3, Stk40, Zxdb, Rac1, Ammecr1, Luzp1, KIAA1755, Mobp, Arid4a, Cst9, Rapgef4, Senp6, C1ORF127, Phf24, Eml6, Irf2bpl, Trappc6b, Fam43b, Cd86, Twsg1, Snx19, Abhd14b, C3ORF22,
Iqsec1, Prkdc, Pigk, Rab11fip4, Arhgap26, Cdv3, C17ORF100, Tnfrsf9, Dusp5, Ppargc1b, Pou6f1, Sh3tc2, Lrrc38, Zbtb21, KIAA0825, Ezh1, Kcnn3, Gpc1, Slc26a1, Radil, C22ORF46, Hdgf, Mdm4, Slc4a1, Sox11,
Sirt1, Ccdc137, Dlg2, Pign, Ppp2r5d, Flrt2, Mmgt1, Pwwp2a, Lpp, Prima1, Stk26, Pex26, Cd200r1l, Zmat3, Nhs, Treml2, Cadm4, Atp8b4, Spry4, C2cd2l, Gng4, Lmo4, Rnaseh2c, Ensa, Sbspon,
Atad2b, Slc25a51, Zbtb7c, Ralyl, Dnajc5, Ttc9, Camk2g, Ccdc33, Eya4, Il1rn, Oscp1, Clec4d, Ppp1r9b, Spryd7, Mtmr4, Esam, Cers6, Chst1, Slc5a8, Dcbld2, Abhd14a, Pou2f1, Pip5k1a, Trp73, Brwd3,
Entpd8, Mcc, Trim23, Fbxo42, Slco2b1, TPD52L3, Tmem250, Tmem260, Cpm, Cdip1, Dpp10, Sec61a1, Trappc11, Limk2, Socs4, Asb7, Ccser2, Prrg4, Dnal1, Glis3, Msl3, Ddx54, Fbrs, Sec62, Pcdh17,
Stk35, Fkbp8, Kcnk7, Vps36, Pkn2, Cplx2, Ostf1, Ryr1, Smg7, Hif3a, Fam120a, Inpp5b, Mims2, Kcnj10, Prkcg, Wscd1, Nt5dc3, Anks1, Igfbp5, Sfxn1, C2cd5, Hapln4, Ube2d4, Uap1l1, Stk4,
Map3k21, Slc5a3, Sema6a, Ubr2, Ranbp2, Bbip1, Slc35d2, Ppp1r12a, Eif2s1, Cntln, Enox1, Nfya, Slc16a6, Nedd4l, Zc3h7b, Ptbp1, Nolc1, Atp2b1, Ppm1f, Il17rd, Cdc23, Htt, Pcdh11x, Amer2, Arrdc4,
Def8, Ppp2r2d, Negr1, Slc52a3, Scube3, Arrb1, Aff2, Brd4, Syne3, Helz, Zbtb38, Prrc2b, Gopc, Col4a2, Trim27, Vangl1, FCGR3B, C1ORF141, Cnppd1, Prkag1, Nat8l, Zfp513, Cask, Arl8b, Syt5,
Spin1, Kif24, Chst3, Klc2, Sec14l3, Kcna6, Snx1, Slc17a9, Crispld2, Ank1, Tcf4, Irgq, Ostm1, P2rx7, Jup, Lix1, Sco1, Pou4f2, Zfp710, Adat3, Prdm10, Rgs10, Prkar2a, Ppp1r3b, Nudt16l1,
Chst15, Gabrr1, Glyat, Sox12, Pomt2, Sart3, Tbc1d12, Zdhhc5, Niban1, C15ORF62, Ttc22, Rnf111, Akap10, Pank1, Hivep3, Gucy1a1, Siglec1, Zkscan1, Stx6, Cbx1, Tnfaip1, Ube2h, Psors1c2, Nup50, Chrna4,
Bet1l, Tgfb3, Rab13, Gmeb2, Rnf185, Myo6, Incenp, Atg13, Fbln7, Pex19, Ube2j1, Flt1, TTC31, Cyb5r1, Grik3, Tmem168, Siglec15, Septin9, Synpo2l, Ccng2, Chrdl1, Cdc73, Sstr5, Itpr1, Slc35e1,
Uhmk1, Ncoa7, Ano4, Spred1, Atp2a2, Lif, Scube1, Dusp16, Gpr153, Rasal2, Pax7, Tmem26, Xdh, Hspa12a, Sgk3, Gpr173, Ranbp10, Sfrp1, Cbln4, Serp1, Mob3b, Mbd4, Cdk6, Ampd2, Plekhm3,
Gatad2b, Coa5, Oxsr1, Khdc4, Sprn, Acvr1c, Styx, Wnt5a, Trim33, Cacfd1, Pdzd11, Kif2a, C2ORF71, Elovl5, Adra1a, Tmod1, Rnf4, Snn, Nhsl1, Nsd2, Zhx3, C11ORF87, Morn4, Simc1, Fam110a,
Nde1, Nanos1, C18ORF63, Hipk2, Nrip2, Mpp7, Efcab5, Gfpt1, Sipa1l3, Fam117a, Mmut, Kif21b, Spdya, Yipf3, Tmem167, Stard13, Tmem63c, Acap2, Exph5, Mettl8, Slc6a12, Tmprss2, Ctdsp2, TP63, Col23a1,
C17ORF62, Cdc27, Ctns, Anks4b, Nr2c2, Akna, Pbx3, Slc25a23, Bach2, Flt4, Zswim4, Btbd7, Drp2, Rtbdn, Slamf6, Rnpepl1, Tmem130, Amfr, Thap6, Zim2, Arhgap42, B4galt6, Mgat4a, N4bp2l2, Cttnbp2nl,
Ptchd4, Rbms3, Fyb1, Xkr7, D130043K22Rik, Adrb3, Gpatch8, Irf1, Zmynd8, Atrnl1, Serinc2, Diras2, Slc38a12, Tmem229a, ZNF189, Kdm5a, Aff1, Cntf, Ro60, Micu3, Smad2, Dhx8, Pcdh9, Ireb2, Sv2b,
Clasp1, Smad7, Rorb, Supt4a, Zkscan2, Adgrg5, Zeb1, Npy2r, Map1a, Aldh1l2, Pik3r3, C8ORF44-SGK3, Il20ra, Cntd1, Stx16, Dnajc24, Sp6, Nexmif, Slc8a2, Dkk2, Bend3, Trp53inp1, Cacnb4, Phf2, Steap4,
Fam124b, Bahcc1, Fmn2, Harbi1, Slc4a10, Tnn, Crhr2, Myo1a, Neto1, Lrat, Rpl34, Pkp1, Tgfa, Zfp36, Klf13, Col1a1, Epha5, Trp53inp2, Csrnp2, Cul3, Nfib, Ttc19, Npr2, Fxn, Cirbp,
Ctdsp1, Ywhaz, Rd3, Grpel1, Mbd1, Bag5, Celf2, Zdhhc17, Aak1, Glis2, Lad1, Pmp2, Capstert, B4galt3, Mtmr3, Slc6a3, Kansl3, Map3k3, Jcad, Gsg1l, Arhgef33, Zc3h12c, Cyp39a1, Daam2, Slc36a1,
Efnb2, Wnt16, Ccdc141, Dlg4, Gli3, Sgcd, Heatr5a, Slc6a6, Hlf, Fzd5, Kcnj12, Slc16a5, Garem2, PCDH11Y, Tnfaip2, Zbtb10, Tex261, Mitf, Myo3b, Adipoq, Fa2h, Pskh1, Tmem115, Zfyve27, Pcsk7,
Ypel1, Ocln, Stx17, Bbs7, Adcy9, Mtus2, Spn, Matcap1, Mxd4, Pgr, Abca12, Wdr33, Pfkfb2, Bmpr2, Rbm33, Prr15, Coro1c, Il10rb, Pcyt1b, Plekhg5, Sema3a, Patj, TTC30A, Sfrp2, Tmem74,
Paqr4, Chchd10, Tsr2, Ambra1, SIAH1, Cggbp1, Cpa4, Trim36, Slc25a46, Leprotl1, St8sia6, Tmem42, Phox2a, Fmnl3, C6ORF89, Syncrip, Ttll3, Tmem47, Ttc9c, Artn, Rcbtb1, Asb6, Mcur1, Mfap3l, Cnr1,
Sp1, Per2, Prph2, Rnd3, Mef2d, Minar1, Megf8, Zmpste24, Dele1, Prxl2b, C1ql2, Stc1, Ddit3, Enpp6, Aph1b, Ubp1, Unc5c, Tmtc1, Ereg, Cacul1, Tapt1, BTN2A1, Noxo1, Plekha8, Adam8,
LPA, Papola, Ap3m1, Hoxb9, Kctd5, Mtdh, Wdr26, Gcsam, Arel1, Rnf170, C20ORF27, Cox15, Ubap1, Gad1, Pxdc1, Odf2l, Usp42, Ptges3, Cnksr2, Rfx2, Slco4c1, Atp1b3, Gsap, Kdf1, KIAA0368,
Fyco1, Fbxo41, Spart, Snx15, Tcf20, Agpat1, Tub, E2f7, POM121C, Pld1, Tmprss12, Ece2, Ddx17, Ptpdc1, Gpa33, Esco2, Id4, Trub1, Foxm1, Esr1, Fbxo32, Cenpp, Zmym6, Bhlhe40, G6pc1,
Kcnj14, Gata5, Ggct, Nr1i2, Asb11, Tm9sf4, Glipr1, Stk32c, Misp, Phc3, Trdn, Cc2d2b, Kcnh1, Shroom2, C8ORF74, Aqp4, ZNF566, Bmf, Iqce, Ttbk2, Slco3a1, Elfn1, Vasp, Zfp787, Tsc1,
Apex2, Rhobtb1, C1ql3, Cacna1c, Slc9a8, Adamts5, Jade3, Parp11, Fam13b, Kmt5b, Kpna6, Zbtb4, Fcgr4, Cd300lg, Dynlrb1, Zfp580, Ccdc17, Stambpl1, Trim37, Oxr1, Pak6, Myl9, B3gnt7, Unk, Rptor,
Mief2, Fxyd7, Cfap263, Abtb3, Nfat5, Dr1, Pnma8b, Fli1, Dido1, Wipf2, Traf3ip2, Crebbp, Adamts14, Mzt1, Sfmbt2, Evi5l, Psd2, Zc3hav1, Dctd, Rapgef1, Ermp1, Trmt9b, Zfp661, Med13, SPRR2A,
Tubgcp3, Sestd1, Ankrd23
